Organism: Homo sapiens
Source: miEAA, GO Annotations indirect mature

microRNAs (63):
hsa-miR-124-3p, hsa-miR-1272, hsa-miR-1273h-5p, hsa-miR-130b-5p, hsa-miR-1321, hsa-miR-1322, hsa-miR-147a, hsa-miR-148b-3p, hsa-miR-149-3p, hsa-miR-1827, hsa-miR-23a-5p, hsa-miR-23b-5p, hsa-miR-24-3p, hsa-miR-30b-3p, hsa-miR-30c-1-3p, hsa-miR-30c-2-3p, hsa-miR-3122, hsa-miR-3689a-3p, hsa-miR-3689b-3p, hsa-miR-3689c, hsa-miR-383-3p, hsa-miR-3913-5p, hsa-miR-3929, hsa-miR-3940-5p, hsa-miR-4291,
hsa-miR-4330, hsa-miR-4445-3p, hsa-miR-4478, hsa-miR-4494, hsa-miR-4507, hsa-miR-450a-1-3p, hsa-miR-452-3p, hsa-miR-4639-3p, hsa-miR-4649-3p, hsa-miR-4722-5p, hsa-miR-4728-5p, hsa-miR-4739, hsa-miR-4753-3p, hsa-miR-4756-5p, hsa-miR-4768-3p, hsa-miR-499b-5p, hsa-miR-515-5p, hsa-miR-519d-5p, hsa-miR-519e-5p, hsa-miR-545-3p, hsa-miR-548al, hsa-miR-5695, hsa-miR-6513-5p, hsa-miR-665, hsa-miR-6779-5p,
hsa-miR-6780a-5p, hsa-miR-6785-5p, hsa-miR-6788-5p, hsa-miR-6799-5p, hsa-miR-6808-5p, hsa-miR-6839-3p, hsa-miR-6883-5p, hsa-miR-6893-5p, hsa-miR-7106-5p, hsa-miR-7160-5p, hsa-miR-887-5p, hsa-miR-9-5p, hsa-miR-940

microRNA set: histamine metabolic process (GO:0001692)
